# HP_PRIMARY_HYPOTHYROIDISM

Organism: Homo sapiens
Source: MSigDB 2026.2.Hs, Human Phenotype Ontology

Primary hypothyroidism. A type of hypothyroidism that results from a defect in the thyroid gland. [https://orcid.org/0000-0002-0736-9199]

Members (6):
- ALMS1 (ALMS1 centrosome and basal body associated protein)
- CTNS (cystinosin, lysosomal cystine transporter)
- DDOST (dolichyl-diphosphooligosaccharide--protein glycosyltransferase non-catalytic subunit)
- RNU6ATAC (RNA, U6atac small nuclear)
- STAT1 (signal transducer and activator of transcription 1)
- UBR1 (ubiquitin protein ligase E3 component n-recognin 1)

Exact source: HP:0000832
